Organism: Drosophila melanogaster
Source: Gene Ontology annotations
Aspect: biological process
Evidence codes: IEP expression pattern; IGI genetic interaction; IMP mutant phenotype

Genes annotated directly (10):
- pnt (pointed): involved in, IGI with pros (occurs in neuroblast (sensu Vertebrata)) PMID:27510969; IMP (occurs in neuroblast (sensu Vertebrata)) PMID:27510969
- erm (earmuff): involved in, IGI with N (occurs in neuroblast (sensu Vertebrata)) PMID:20152183; IGI with brm (occurs in neuroblast (sensu Vertebrata)) PMID:24618901; IGI with Snr1 (occurs in neuroblast (sensu Vertebrata)) PMID:24618901; IGI with UniProtKB:Q9VNC2 (occurs in neuroblast (sensu Vertebrata)) PMID:24618901; 1 more
- N (Notch): involved in, IGI with erm (occurs in neuroblast (sensu Vertebrata)) PMID:20152183
- Socs36E (Suppressor of cytokine signaling at 36E): involved in, IGI with bam PMID:19664993
- CG46339 (uncharacterized protein): involved in, IMP PMID:26440886
- Stat92E (Signal-transducer and activator of transcription protein at 92E): involved in, IEP PMID:19664993
- brm (brahma): involved in, IGI with erm (occurs in neuroblast (sensu Vertebrata)) PMID:24618901
- HDAC3 (Histone deacetylase 3): involved in, IGI with erm (occurs in neuroblast (sensu Vertebrata)) PMID:24618901
- Snr1 (Snf5-related 1): involved in, IGI with erm (occurs in neuroblast (sensu Vertebrata)) PMID:24618901
- pros (prospero): involved in, IGI with pnt (occurs in neuroblast (sensu Vertebrata)) PMID:27510969; IGI with erm (occurs in neuroblast (sensu Vertebrata)) PMID:27510969

GO term: cell dedifferentiation
The process in which a specialized cell loses the structural or functional features that characterize it in the mature organism, or some other relatively stable phase of the organism's life history. Under certain conditions, these cells can revert back to the features of the stem cells that were their ancestors.
Identifier: GO:0043697
Parent terms: is a dedifferentiation; is a cellular developmental process
